CEMDL
Caenorhabditis elegans, Alliance of Genome Resources curated wild-type expression

Male specific cephalic neurons (programmed cell death in hermaphrodite embryo) open to outside, possible function in male chemotaxis toward hermaphrodite.

Identifier: WBbt:0004945
Parent terms: is a anatomical entity; is a CEM; is a embryonic cell

Genes expressed here (33):
- flp-19 (WANQVRF-amide): (Nematoda Life Stage, in situ reporter) PMID:15236235
- trf-1 (TNF Receptor Associated Factor (TRAF) homolog): (Nematoda Life Stage, in situ reporter) PMID:30416013
- sid-2 (Systemic RNA interference defective protein 2): (Nematoda Life Stage, expression assay) PMID:35334227
- ccpp-1 (Cytosolic carboxypeptidase 1): (Nematoda Life Stage, in situ reporter) PMID:21982591
- stam-1 (Signal transducing adapter molecule 1): (Nematoda Life Stage, in situ reporter) PMID:17581863
- F49C5.12 (uncharacterized protein): (Nematoda Life Stage, in situ reporter) PMID:30416013
- osm-6 (Intraflagellar transport protein 52 C-terminal domain-containing protein): (Nematoda Life Stage, in situ reporter) PMID:9475731
- cho-1 (High-affinity choline transporter 1): (Nematoda Life Stage, in situ reporter) PMID:26705699
- unc-17 (Vesicular acetylcholine transporter unc-17): (Nematoda Life Stage, expression assay) PMID:30599092; (Nematoda Life Stage, in situ reporter) PMID:26705699
- ceh-30 (Homeobox protein ceh-30): (Nematoda Life Stage, in situ reporter) PMID:18056429; (Nematoda Life Stage, in situ reporter) PMID:20150917; 1 more
- atp-2 (ATP synthase subunit beta, mitochondrial): (Nematoda Life Stage, in situ reporter) PMID:15563610
- srd-32 (Serpentine receptor class delta-32): (Nematoda Life Stage, in situ reporter) PMID:36801937
- cwp-5 (Coexpressed With Polycystins): (Nematoda Life Stage, in situ reporter) PMID:20223935
- tbb-4 (Tubulin beta-4 chain): (Nematoda Life Stage, in situ reporter) PMID:20421600
- klp-6 (Kinesin-like protein): (Nematoda Life Stage, in situ reporter) PMID:15753033
- ida-1 (Receptor-type tyrosine-protein phosphatase-like ida-1): (Nematoda Life Stage, in situ reporter) PMID:11086294
- pkd-2 (Polycystin-2): (Nematoda Life Stage, immunohistochemistry) PMID:11553327; (Nematoda Life Stage, immunohistochemistry) PMID:12411744; 8 more
- tba-6 (Tubulin alpha chain): (Nematoda Life Stage, in situ reporter) PMID:20421600
- nphp-2 (ANK_REP_REGION domain-containing protein): (Nematoda Life Stage, in situ reporter) PMID:22393243
- dmsr-12 (G-protein coupled receptors family 1 profile domain-containing protein): (Nematoda Life Stage, in situ reporter) PMID:36801937
- lov-1 (Location of vulva defective 1): (Nematoda Life Stage, in situ reporter) PMID:12411744; (Nematoda Life Stage, in situ reporter) PMID:15563610; 1 more
- ttll-11 (Tubulin polyglutamylase ttll-11): (Nematoda Life Stage, in situ reporter) PMID:29129530
- cil-7 (CILiary localization): (Nematoda Life Stage, in situ reporter) PMID:26041936
- nphp-1 (Nephrocystin-1-like protein): (Nematoda Life Stage, in situ reporter) PMID:15817158
- nphp-4 (uncharacterized protein): (Nematoda Life Stage, in situ reporter) PMID:15817158
- osm-9 (Ion transport domain-containing protein): (Nematoda Life Stage, in situ reporter) PMID:18037411
- srg-5 (Serpentine receptor class gamma-5): (Nematoda Life Stage, in situ reporter) PMID:29293491
- mcm-3 (DNA replication licensing factor MCM3): (Nematoda Life Stage, in situ reporter) PMID:35334227
- daf-19 (RFX-like transcription factor daf-19): (Nematoda Life Stage, in situ reporter) PMID:20923979
- daf-37 (G-protein coupled receptor daf-37): (Nematoda Life Stage, in situ reporter) PMID:22665789
- osm-3 (Osmotic avoidance abnormal protein 3): (Nematoda Life Stage, in situ reporter) PMID:21982591
- unc-86 (Transcription factor unc-86): (Nematoda Life Stage, in situ reporter) PMID:26705699
- enpp-1 (Ectonucleotide pyrophosphatase/phosphodiesterase C27A7.1;NUC domain-containing protein): (Nematoda Life Stage, in situ reporter) PMID:35334227
